Vincristine Action Pathway
Homo sapiens, SMPDB, Enrichment Map gene sets

Identifier: SMP0000437

Genes (10):
TP53 ABCC3 ABCC2 ABCB1 ABCC1 TUBB1 TUBA1B CDKN1A ABCC10 RALBP1
